PROP1 (PROP paired-like homeobox 1)
Homo sapiens, ChEA3 tissue library, colon

Content: genes co-expressed with the factor in samples of this tissue

Co-expressed genes (300):
OR5M4P, ZNF736P10Y, OR6C72P, CDY5P, CDY9P, RP11-168P6.2, CTB-147N14.7, USP9YP5, MTCO3P30, OR51C4P, RP11-14J7.1, HAUS6P2, RAP1BP3, RP11-361F19.1, CTC-661I16.2, AC092570.3, RPL17P3, UBE2V1P11, PRDX3P3, ELOCP23, RPSAP65, KRTAP1-1, OR10G9, RP11-468N14.1, KRT18P50,
IFITM8P, MTND4P29, SMPD4P2, MTATP6P30, RP11-415H23.4, TRMT112P4, RP11-232D9.1, RP11-402D21.3, SUMO2P7, RP11-235G24.2, ISCUP1, CFTRP1, RP11-1003J3.1, SPINT3, RP11-430A19.2, SOST, RP11-598O12.1, ATP5MC1P8, AP000275.64, RP11-115M14.1, RBMY2AP, GSTA12P, AP1S2P1, ATP5PFP1, RP11-372E1.7,
DNAJC19P7, RP11-795A2.2, AC011155.1, ELL2P2, AC004941.5, RP11-174C7.1, KCTD9P4, RBMY2CP, RBMY2DP, CYCSP5, VN1R74P, MTND4LP18, CYP2C44, RP11-301A5.2, OR4C10P, RP11-640N20.9, RP11-87N24.1, OR6N2, RP11-60C6.3, SCGB1D5P, C11orf40, RP11-492C2.1, RP11-287J9.1, FAM197Y4, CTD-2014N11.2,
PAX1, MTCO1P17, NLRP9P1, ZDHHC20P4, AHCYP5, RP11-420B22.2, RP11-428P16.3, AC018892.8, AC006335.2, CSN1S2AP, MIX23P5, RP13-643D4.1, KB-1562D12.2, AP000445.2, EEF1B2P5, TMEM256P2, RP3-364H10.1, AC009237.4, OR4A1P, MTND4LP26, OR2J4P, KRT43P, CTD-2015H6.2, RP11-247I13.6, RP11-195C7.3,
CYP4F9P, RP11-25D10.2, HMGB3P5, APOOP3, RP11-417J1.3, SETP21, RP11-299H22.3, PDLIM1P1, EEF1A1P37, OR7E21P, TAB3P1, RP5-964H19.2, ANKRD26P3, DUXAP3, RP11-719K4.7, RP11-82O2.2, PRG3, IGKV2-19, RP11-164A6.1, OR7E24, CCER1, RP11-831F12.4, PRAMEF25, MXRA5Y, KRT8P27,
RPL31P33, ZNF732, MTND1P18, RP11-449H3.2, RBMY2WP, RP11-526K21.2, GOLGA6L16P, RP11-56O18.1, RBMY2XP, AC093106.6, RBMY2BP, RP11-151H2.1, B4GALNT2P1, TECTB, CTD-2014N11.1, RP11-318G8.2, RP11-696L21.2, FAM8A3P, TBCAP2, RP11-162O14.1, RP11-162O14.2, RPL23AP62, RP13-644M16.3, RP11-475E11.2, RP11-702C7.2,
BNIP3P34, CTB-16J4.1, IGHVII-74-1, OR1N2, RP11-269M20.2, SPDYE19P, CTD-2014N11.3, CRIPTOP4, CYCSP11, LARP7P4, TERF1P5, MEI4, RS1, RP11-697N18.2, PEBP1P3, TRPC7, AC068287.1, RP11-3B12.4, RP11-674E16.1, RP11-1029F8.1, SKP1P3, TRGVB, PLCZ1, USP9YP29, MAP1LC3BP1,
RP11-134L4.2, RP11-195C7.2, C4orf51, CTC-461H2.3, ALG1L15P, TOPORSLP, VN1R93P, RP11-312J18.7, OR56A1, FRG2B, AC097713.5, KERA, RP4-673D20.6, TTLL8, RP11-84O12.3, PYHIN5P, RP11-178A10.3, RP11-313M3.1, RP1-39G22.4, RNF6P1, AC072061.2, RP11-570J4.1, RP11-18O11.1, UBQLNL, NF1P1,
RP11-423E7.1, AC004158.1, RP11-567O18.1, TPT1P3, PAICSP3, RP11-1E11.2, GU182352.1, ARPP21, RP11-747H7.1, RP11-288C17.3, CR848007.5, PSMC1P12, UGT2B25P, RP3-412A9.12, UBE2V2P3, TPM4P1, FDPSP5, RP11-1042B17.2, AC007919.19, HMGB1P30, IGKV2D-19, MTCYBP24, KLRF2, UBE2V1P5, TRIM51HP,
PHKBP2, SIGLECL1, LEUTX, RPL7P52, RP11-402G3.4, RPS12P18, AC007899.3, MEMO1P5, ECT2L, RP11-274J15.2, RPS24P18, OR51A3P, RP11-123C5.5, SPATA4, RPS7P5, FARSBP1, RP11-131J4.12, HNRNPA3P16, RP11-391J13.1, RP11-629B11.4, AC007325.1, TRIM48, GTF2IP8, RP11-544A12.5, RP11-1166P10.7,
LYZL4, RP11-163O19.10, RPSAP4, CDY4P, RP11-345J4.1, OR10V2P, RP1-272E8.1, RP11-107C16.2, DUSP13B, MRPS10P2, TRIM50, PSMC1P7, CR769776.3, YPEL5P2, PNPT1P2, OR4N2, RP11-29O13.1, MTND3P12, RP11-744K17.3, IGHVIII-44, UCP1, RP11-114M5.3, RPL7P45, PSMC1P11, RP4-675G8.3,
FABP5P6, OCM, TRIM49D1, RP11-508N22.6, TARDBPP2, NXNL1, RP11-183K14.1, SEC63P2, RBMX2P2, SNRPEP5, CICP12, AC004159.1, RP11-214J9.1, HSPE1P16, RP11-291C6.1, RP11-409K15.1, RPSAP72, RP4-635A23.3, ASB15, CLEC19A, BPIFB2, RBMX2P3, AC073264.10, RP11-468O2.1, RPL23AP86
